Gene set: GOMF_DNA_POLYMERASE_BINDING
Species: Homo sapiens
Database: MSigDB 2026.2.Hs, GO molecular function
Description: DNA polymerase binding
Exact source: GO:0070182

Members (23):
- ACD (ACD shelterin complex subunit and telomerase recruitment factor)
- CDK2AP1 (cyclin dependent kinase 2 associated protein 1)
- CDT1 (chromatin licensing and DNA replication factor 1)
- FANCD2 (FA complementation group D2)
- FANCI (FA complementation group I)
- HMGB1 (high mobility group box 1)
- HNRNPA2B1 (heterogeneous nuclear ribonucleoprotein A2/B1)
- HSP90AA1 (heat shock protein 90 alpha family class A member 1)
- HSP90AB1 (heat shock protein 90 alpha family class B member 1)
- HSP90AB3P (heat shock protein 90 alpha family class B member 3, pseudogene)
- LONP1 (lon peptidase 1, mitochondrial)
- NABP2 (nucleic acid binding protein 2)
- NAT10 (N-acetyltransferase 10)
- NHEJ1 (non-homologous end joining factor 1)
- PAXX (PAXX non-homologous end joining factor)
- PCNA (proliferating cell nuclear antigen)
- POLD2 (DNA polymerase delta 2, accessory subunit)
- POLG2 (DNA polymerase gamma 2, accessory subunit)
- PTGES3 (prostaglandin E synthase 3)
- RAD51 (RAD51 recombinase)
- RTEL1 (regulator of telomere elongation helicase 1)
- SMARCA4 (SWI/SNF related BAF chromatin remodeling complex subunit ATPase 4)
- SMG6 (SMG6 nonsense mediated mRNA decay factor)
